chondroitin 4-sulfotransferase activity
Xenopus laevis, Gene Ontology annotations

Catalysis of the reaction: 3'-phosphoadenosine 5'-phosphosulfate + chondroitin = adenosine 3',5'-bisphosphate + chondroitin 4'-sulfate.

Identifier: GO:0047756
Synonyms: chondroitin 4-sulphotransferase activity
Parent terms: is a chondroitin sulfotransferase activity
Aspect: molecular function
Evidence codes: IEA electronic annotation

Genes annotated directly (1):
- chst12.L (carbohydrate (chondroitin 4) sulfotransferase 12 L homeolog): enables, IEA
